Organism: Mus musculus
Source: miEAA, GO Annotations indirect mature

microRNAs (4):
mmu-miR-1192 mmu-miR-320-3p mmu-miR-340-5p mmu-miR-495-3p

microRNA set: G protein-coupled ATP receptor activity (GO:0045031)
